# MP_DECREASED_PANCREATIC_BETA_CELL_MASS

Organism: Mus musculus
Source: MSigDB 2026.2.Mm, Mammalian Phenotype Ontology

reduced total physical bulk or volume of a pancreatic beta cell compared to the normal state

Members (28):
- Alx3 (aristaless-like homeobox 3)
- Cacna1d (calcium channel, voltage-dependent, L type, alpha 1D subunit)
- Cd38 (CD38 antigen)
- Col5a3 (collagen, type V, alpha 3)
- Dnajc3 (DnaJ heat shock protein family (Hsp40) member C3)
- Gck (glucokinase)
- Gdf11 (growth differentiation factor 11)
- Ghr (growth hormone receptor)
- Hnf1a (HNF1 homeobox A)
- Hprt1 (hypoxanthine phosphoribosyltransferase 1)
- Ildr2 (immunoglobulin-like domain containing receptor 2)
- Ins2 (insulin II)
- Irs2 (insulin receptor substrate 2)
- Kcnh6 (potassium voltage-gated channel, subfamily H (eag-related), member 6)
- Lep (leptin)
- Manf (mesencephalic astrocyte-derived neurotrophic factor)
- Mir375 (microRNA 375)
- Myd88 (myeloid differentiation primary response gene 88)
- Pdx1 (pancreatic and duodenal homeobox 1)
- Prlr (prolactin receptor)
- Pttg1 (pituitary tumor-transforming gene 1)
- Rps6kb1 (ribosomal protein S6 kinase B1)
- Sertad1 (SERTA domain containing 1)
- Sgpp2 (sphingosine-1-phosphate phosphatase 2)
- Slc2a2 (solute carrier family 2 (facilitated glucose transporter), member 2)
- Sox9 (SRY (sex determining region Y)-box 9)
- Tlr3 (toll-like receptor 3)
- Uox (urate oxidase)

Exact source: MP:0009114
